mRNA stabilization
Rattus norvegicus, Gene Ontology annotations

Prevention of degradation of mRNA molecules. In the absence of compensating changes in other processes, the slowing of mRNA degradation can result in an overall increase in the population of active mRNA molecules.

Identifier: GO:0048255
Parent terms: is a regulation of mRNA stability; is a RNA stabilization; is a negative regulation of mRNA catabolic process
Child terms with annotated genes: CRD-mediated mRNA stabilization (11); 3'-UTR-mediated mRNA stabilization (19)
Aspect: biological process
Evidence codes: IBA biological aspect of ancestor; IDA direct assay; IEA electronic annotation; IMP mutant phenotype; ISO sequence orthology; ISS sequence or structural similarity

Genes annotated directly (13):
- Cryz (crystallin zeta): involved in, IDA PMID:12684230; IEA; ISO
- Elavl1 (ELAV like RNA binding protein 1): acts upstream of or within, ISO | involved in, ISS; IEA; ISO
- Larp1bl (La ribonucleoprotein 1B like): involved in, IEA
- Meioc (meiosis specific with coiled-coil domain): involved in, IBA; IEA; ISO
- Mtor (mechanistic target of rapamycin kinase): involved in, IMP PMID:21073857
- Noct (nocturnin): involved in, ISS; IEA; ISO
- Qki (QKI, KH domain containing RNA binding): involved in, IMP PMID:16855020; IEA; ISO
- Rbm10 (RNA binding motif protein 10): involved in, IMP PMID:19508861; IEA
- Rbm24 (RNA binding motif protein 24): involved in, IBA; ISO
- Tent5c (terminal nucleotidyltransferase 5C): involved in, ISS; IBA; IEA; ISO
- Vegfa (vascular endothelial growth factor A): involved in, IDA PMID:12881220
- Vip (vasoactive intestinal peptide): involved in, ISS
- Zar1 (zygote arrest 1): involved in, ISS; IEA; ISO

Genes annotated directly: involved in, ISS; ISO (6):
- Cirbp (cold inducible RNA binding protein)
- Gdnf (glial cell derived neurotrophic factor)
- Prrc2a (proline-rich coiled-coil 2A)
- Thrap3 (thyroid hormone receptor associated protein 3)
- Ybx1 (Y box binding protein 1)
- Zc3h14 (zinc finger CCCH type containing 14)

Genes annotated directly: involved in, ISO (7):
Hnrnpu, Traf3ip2, Prrc2b, Fam76b, Srsf1, Ikbke, Mettl14

Genes annotated directly: acts upstream of or within, ISO (10):
Cfap161 Fus Apobec1 Rbm46 Slc11a1 Dicer1 Taf15 Mapkapk2 Secisbp2 Ybx2

Genes annotated directly: involved in, IEA; ISO (8):
Axin2, E2f1, Eif4enif1, Fbll1, Larp1, Nrde2, Traf2, Traf5

Genes annotated directly: involved in, IBA (4):
Dnd1 Tent5a Tent5b Tent5d

Further genes annotated to more specific terms (25):
- Myd88 (MYD88, innate immune signal transduction adaptor)
- Tardbp (TAR DNA binding protein)
- Elavl4 (ELAV like RNA binding protein 4)
- Rbm38 (RNA binding motif protein 38)
- Pabpc1 (poly(A) binding protein, cytoplasmic 1)
- Dhx9 (DExH-box helicase 9)
- Rbm47 (RNA binding motif protein 47)
- Hnrnpd (heterogeneous nuclear ribonucleoprotein D)
- Syncrip (synaptotagmin binding, cytoplasmic RNA interacting protein)
- L1td1 (LINE-1 type transposase domain containing 1)
- Hnrnpa0 (heterogeneous nuclear ribonucleoprotein A0)
- Dazl (deleted in azoospermia-like)
- Zfp36 (zinc finger protein 36)
- Adarb2 (adenosine deaminase RNA specific B2)
- Hnrnpc (heterogeneous nuclear ribonucleoprotein C)
- Boll (boule RNA binding protein)
- Igf2bp3 (insulin-like growth factor 2 mRNA binding protein 3)
- Tirap (TIR domain containing adaptor protein)
- Angel2 (angel homolog 2)
- Igf2bp1 (insulin-like growth factor 2 mRNA binding protein 1)
- Paip1 (poly(A) binding protein interacting protein 1)
- Csde1 (cold shock domain containing E1)
- Igf2bp2 (insulin-like growth factor 2 mRNA binding protein 2)
- Ptbp1 (polypyrimidine tract binding protein 1)
- Nicol1 (NELL2 interacting cell ontogeny regulator 1)
